Organism: Caenorhabditis elegans
Source: WormEnrichr library Anatomic Associations WormBase 2018
Set type: genes associated with an anatomical structure

Genes (9):
asp-6, let-607, npax-4, num-1, pgrn-1, pqm-1, sma-4, T26E3.4, vit-2

Set: pseudocoelom(WBbt:0005745)
